microRNA set: RP11-53B2.1
Species: Homo sapiens
Database: miEAA, NPInter mature

microRNAs (12):
- hsa-miR-140-3p
- hsa-miR-15b-5p
- hsa-miR-16-1-3p
- hsa-miR-195-3p
- hsa-miR-216a-3p
- hsa-miR-27b-3p
- hsa-miR-342-3p
- hsa-miR-3681-3p
- hsa-miR-424-5p
- hsa-miR-4458
- hsa-miR-497-3p
- hsa-miR-503-3p
